Gene list: Phospholip A2 1
Species: Homo sapiens
Database: Enrichr library Pfam Domains 2019
Set type: genes whose proteins contain a domain or belong to a family
Resource: https://pfam.xfam.org/

Genes (9):
- PLA2G10 (phospholipase A2 group X)
- OC90 (otoconin 90)
- PLA2G2C (phospholipase A2 group IIC)
- PLA2G2D (phospholipase A2 group IID)
- PLA2G2E (phospholipase A2 group IIE)
- PLA2G5 (phospholipase A2 group V)
- PLA2G2F (phospholipase A2 group IIF)
- PLA2G2A (phospholipase A2 group IIA)
- PLA2G1B (phospholipase A2 group IB)
